# SUGP2 HepG2

Organism: Homo sapiens
Source: ENCODE eCLIP, as collected in the RBP Gene Set Collection v1.0
Content: genes whose RNA carries reproducible eCLIP peaks of the protein in the named cell line

Bound RNAs (1950):
SMAD3-DT, ACSM3, PDE4D, CAMSAP1, RAB3GAP2, UBA1, TAPT1-AS1, BCR, ACSS2, ERH, HNMT, ZNF274, NAV2, FBXO38, SLC9D1, SEC14L1, GOT1, TMEM263, EPC2, ERCC1, MECP2, KIF13A, MRNIP, GREB1, RNU6-9,
NDEL1, PRKAR1A, NPAT, ISY1-RAB43, SRPK1, MTHFSD, PPP2R2A, RBM34, CFDP1, PTPDC1, NADK2, CUX1, UPF2, CDKL5, ZCCHC14, CAMK2D, USP34, SMOC1, TRAF3IP2-AS1, UGT2A3, AKNAD1, ACACA, MCM3AP, YIPF6, SHANK3,
TMEM161B-DT, MAGI1, LIN54, POLE4, ERC1, WDR35, DENND4C, YLPM1, COBL, SOS1, CWC22, ECPAS, PRORP, CAMKMT, MLLT10, LINC01091, CHD9, ST7, PRIM2, SLC7A1, GAK, DCAF6, FAM3B, AGFG1, PDCD6IP,
MRPS5, CORO1C, COG5, LDAH, GLS, THRB, ERLEC1, SETDB2, SSUH2, ANKRD13D, DNAJC10, VPS26B, PPARD, RPS6KA3, FNDC3B, TXLNGY, MZF1, CTNND1, UVRAG, LHFPL2, NOMO1, NR3C1, ACAD9, NFATC3, BBX,
FMC1-LUC7L2, ARHGAP5, ZNF24, LEMD3, LRCH1, PCGF5, EHMT1, KIAA1958, PLCB1, SPAG9, BRD1, ZMYM1, CBR4, CELF1, NRDC, AKAP11, DPY19L1P1, EXOC6B, ZCCHC7, SENP7, UGDH, HACD2, SF3B4, RPRD1B, FTO,
SHANK2, GMFB, ZNF496, PFDN1, MGAT5, FRG1HP, IMMP1L, HS2ST1, R3HCC1L, GRB2, ZBED4, CTBP1, PLD5P1, KIF16B, ZDHHC7, ERCC3, TOM1L1, DYM, HMBOX1, ZNF235, RPAP2, ATP7B, TMEM87B, FLJ42393, SPECC1L-ADORA2A,
BRMS1L, SRFBP1, ZNF721, WDFY2, ASCC3, NDUFAF6, RPE, PPP1R9A, APMAP, DNAAF5, HBP1, FBXW4, NSUN6, COX6C, ZEB1, KMT2E, UBE2Q2P1, CNN3, ARHGEF12, NOL10, UVSSA, PRKAA2, DHCR24, ARID4B, WDR82,
CLTC, MBD5, FDFT1, TANK, NUP35, FBH1, OGT, MICAL3, DARS1-AS1, MAP3K1, UGGT2, TAS2R4, PCCA, CNOT2, RP9P, PTCHD4, LRMDA, FOXP4-AS1, PIAS2, WNK2, APPL2, PHKA2, MICU1, LYPLAL1, TVP23C-CDRT4,
EFCAB11, FAM168B, DPYSL2, FIGN, TMLHE, MAP4, ADARB1, DCTN4, SOX5, BUD13, STRBP, TPST1, VSNL1, ZWILCH, PTPRK, NPHP3-ACAD11, ABCB7, PLEKHA1, INO80C, ZNF236, ANKRD12, MYH9, ARSB, TMPPE, TTC28,
PHKB, BIRC6, PPP5C, ZFHX3, GCA, FARP1, ATP11A, EP300, SCFD1, EIF2S3, GBE1, RSBN1L, SUMF1, WDR4, AFF1, SUCO, MTMR10, TMEM135, SLC66A2, SPRED1, STXBP5, GSDME, ZNF782, SLC25A6, TSC22D1,
MTHFS, LINC00641, ARPC4, RFFL, NDRG1, DOCK1, GAA, MGMT, UCHL3, CASK, BIRC2, PDPR, HJURP, CDC73, SNX9, EEPD1, ARID1B, RASGRF2, CYFIP1, ELL2, PTPN1, PHACTR2, AKAP1, DOCK7, ATXN10,
RPN2, TCERG1, GMDS-DT, TRIM44, HK2, APTR, HYCC1, PRTG, JMJD1C, PCSK6, USP32, SLC38A4-AS1, REEP5, NDUFS4, LEO1, OLA1, MREG, SOCS5, TDRP, IARS1, MTM1, FXR2, SLC22A23, ARHGAP18, MATR3,
SNHG17, PPFIA1, DNAJC3, ZNF121, MARK3, FASTKD2, QSER1, STRN3, RPA1, BUB1, MAPK1, PTBP2, MTMR3, SHOC2, PHF21A, NEDD4L, MCF2L, AGPAT5, PAH, ZFP91, ZNF26, DIRC3, EVI5, NCOA5, UCHL5,
PTPN2, ZNF264, MELTF, KDM1A, KIAA0319L, PICALM, RASA2, PPM1H, HIBCH, MAPK9, SLC13A3, GAB1, XRN2, SRC, PROC, MRPS28, CSGALNACT1, DDI2, SLC25A26, RALA, IGF1R, MBTD1, LIPT1, SRP54, USP13,
MED26, EXT1, KDM4A, NPSR1-AS1, CLEC2D, FPGT-TNNI3K, ABHD17B, GCNT2, PLCG1, BLOC1S5, SMOX, RICTOR, CSNK1E, FAM171A1, SHLD2, TMEM123, TPCN2, BRIP1, ZC3H8, PCNX1, ZNF282, CDC123, CHD6, MIPOL1, ZNF337,
ARID2, SLC30A7, RABL6, PANK2, SS18L1, ZNF655, PPM1A, RIPK1, PSMD14, THUMPD3-AS1, AIG1, EXOC6, RBFOX2, CCDC186, GLG1, HAL, IP6K1, ZFC3H1, SNX5, SPECC1L, CAVIN2-AS1, SPATS2, SH3BP4, GOSR1, SLC22A9,
RANBP3, EEA1, SPOP, XPC, ABL2, LRBA, PNO1, TMEM117, UBL3, LRRC40, PEX3, VPS13B, SLAIN2, HDHD2, INTS6, ZNF283, SCRIB, HISLA, PLSCR4, GNB1, LGR4, CHMP7, TERF1, FSD1L, ZNF292,
CEP170, CBL, EDA, ST20-MTHFS, OSMR, PAK2, NEK1, TRIQK, DBNL, COG6, ERBIN, ZNF189, DNHD1, NGDN, PTTG1IP, DBF4, PRRC2B, HABP4, KPNA3, LNX2, EEF1AKMT3, CAMTA1, CTNNA1, KLHL7, ALG13,
ENPP1, LCORL, POM121, LONP2, OR7E7P, SEC23B, UBE2Q2, FBXO25, XGY2, ORC4, PACS1, LGR5, TBCEL, CDC14A, MOB2, SEPTIN10, EEF1E1, FAM120A, AMDHD2, C1GALT1, REV1, ITGB5, ZNF664, ATF7IP2, DNAJC7,
VMP1, CKMT2-AS1, SLC2A9, MRPS18A, GIGYF2, KLHL5, PITPNB, TAOK2, JADE1, RNGTT, TSNARE1, TTC19, ATL2, ELOVL6, ACYP2, SRPRB, ZNF445, PIK3CB, PTPN3, MIER3, PUM3, HELLS, PARG, SPRED2, TRIM24,
TLK1, LNCAROD, MROH1, SELENOF, USP36, FMNL2, DCAF17, DGCR8, SEPTIN9, ZNRF3, REL, MAMDC2-AS1, CEACAM1, N4BP2L1, ZNF484, TCF7L2, KANSL1, USP9Y, POFUT2, PDCD4-AS1, MED14, CCDC57, WWOX, SPIDR, CNOT6,
XXYLT1, SCLY, ANPEP, LPIN2, PIP5K1B, AACS, OSBPL9, SLC38A1, SH3PXD2A, DCAF8, SH3RF1, TM9SF4, SAMD4A, LCMT1, SUV39H2, UBE2H, CEP104, TTN-AS1, PACSIN2, ST3GAL6, GTPBP4, ZDBF2, FOXN2, FOXO1, OPN3,
DHX35, SUCLG1, KDM5A, PRRC1, MIA2, HLF, ZKSCAN8, CMTM8, TAB3, GALK2, KDM5D, CMSS1, FTX, TUBD1, WASL, RAPH1, ITGB1, BAZ2B, CHD1L, FMO5, UNC13B, CPQ, CENPK, TAS2R5, PIKFYVE,
RAB4A-AS1, CDKAL1, AFG2A, LIFR, ZDHHC14, MBNL1, CDCA2, CA3, CXADR, CDC14B, ZNF275, TCF12, CMC2, LINC01399, RYBP, ZNF780B, CAPRIN2, SND1, LSS, LRRC28, DDX10, FRYL, AP1AR, GNAQ, SLC71A1,
HERC2, CUL5, FBXO31, NEK7, FOCAD, PTPRM, SPCS2, PARL, OTUD5, CDHR3, STAMBP, TVP23B, LINC02320, CYTH1, LMO7, CRAMP1, LINC01118, ARHGAP12, KRIT1, CEP295, ASB1, BRAF, RSRC1, PKN2, DENND11,
STK17A, ZFYVE27, GPC3, DLG5, MRPL13, LRRC8D, EGLN1, BTBD10, TNFSF4, PLEKHA3, BLOC1S5-TXNDC5, DOCK5, EP400, CAPN10, RALGAPA1, IBTK, VPS13A, TENT4A, ZFP91-CNTF, PIEZO2, ERMARD, PELP1, RALY, RAD18, TRMT11,
LRRFIP1, RAPGEF5, NUTM2A-AS1, RCC2, RAB6A, SERGEF, CCNY, CSTF3, ST6GAL1, LIX1-AS1, TSPAN7, SLC4A1AP, GPHN, IFNLR1, TPM3P9, GPAM, CD46, WWP1, ATP13A3, HTT, BLCAP, SKI, SORL1, ANKRD28, ACP1,
PDLIM1, ATG4B, RBM14, IMPA1, ASTN2, USP47, STK24, BANP, PRMT7, RFC3, APLP2, CYB5A, RNASET2, TBC1D4, DROSHA, INTS7, PER2, TRIP12, HIVEP1, HIBADH, FARP2, AHNAK, KIDINS220, CP, CEP43,
KCTD9, RASA1, SIK3, KIZ, SNTB1, DAP, LARS1, CTNNB1, SSR3, CUL4A, ACAP2, RABGAP1L, UCK2, DHX36, WIPI2, EZH2, PRKCA, APC, TNRC6A, NSMCE2, LMF1, SEC23A, CPEB4, RFX3, SEC22A,
CMIP, TIAM2, MAML2, ATP9B, SECISBP2, DTX2P1-UPK3BP1-PMS2P11, TVP23C, RANBP10, SPOPL, NECAB3, ZNRF1, PRR4, STX2, SFXN5, ATF2, CYP2J2, ZFAS1, PVT1, PPP1R12C, REV3L, KCMF1, MARCHF7, DOT1L, PRKAA1, EIF4G3,
PRRC2C, NAPEPLD, TPT1-AS1, BABAM2, HPCAL1, GCN1, CDC7, ZNF37BP, CDK6, RBM4, EIF5B, THEM4, RPTOR, CCDC122, ZBED6, ZC3H11A, ARFGEF2, SMCHD1, ANP32A, DIPK1A, GDI2, G2E3, DPY19L1, WAC, BRD9,
ACSS3, TMEM181, SMURF1, PRAG1, ZCCHC2, BLTP3A, PRDM2, RPRD1A, QKI, KIAA0232, MAGI2-AS3, RGS12, OR7A19P, PPP1R12A-AS2, PDCD10, PLD1, CHMP2B, LRPPRC, CRLS1, ZNF407, SPTLC1, HGD, NMT2, TEX10, R3HDM1,
VPS54, RNF220, CHML, TSTD2, KANTR, PHF20, ARHGEF7, MIMT1, SPAG16, MIR3679, SLMAP, SH3YL1, TEAD1, DOK6, DCDC2, TMEM161B, ZNF37A, LMBR1, EDRF1, TJAP1, OSBPL10, FCHSD2, HOMER1, PPP6R3, PKP4,
PARP12, MRPS21, RBM14-RBM4, TTC6, TRIM66, CADPS2, POLK, TFB1M, SORBS1, PNPLA3, ELP3, XRCC4, NSUN2, LANCL1, CRIM1, CHMP4B, MRPL19, MIR4435-2HG, SMYD3, ZNF761, KTN1, HEBP2, COG2, GTPBP10, CASC19,
RAB4A, ITGA2, RNF128, TENT2, HBS1L, GPT2, DLD, SGO2, CHEK1, AP3S1, PARAIL, ATRN, MAPK14, PTK2, LINC03129, RNF43, ZFAND3, ITCH, PARN, LUC7L2, RAB10, ZBTB25, STK39, PHF14, TIMM10B,
PDS5A, RPS6KB1, MMADHC-DT, SIRT5, TBL1XR1, SMARCB1, PHYHIPL, CALCRL-AS1, TSPAN14, ENPP3, ST7-OT4, HS3ST5, HADH, LINC01909, SAMD5, SMAD3, SELENOI, ITPR2, CDYL, ADGRD1, GPBP1, ATF7-NPFF, ASXL1, BMPR1A, TNFRSF19,
SSR1, TRAM2, FAF1, SMG7, MIX23, OSMR-DT, CREB3L2, CTNNBL1, NUBPL, ARB2A, CERT1, NCOA2, CCSAP, SMARCA4, APOL2, CADM1, SLC44A1, PDE8A, UGGT1, SORBS3, NCKAP1, PDE3B, MIR924HG, MCFD2, ZNF331,
DTYMK, PPP6R2, MYO6, ARF1, OGFOD1, UBE2V1, RAD50, RBPMS, SORT1, EIPR1, ADGRA3, RBMS1, ENTPD1-AS1, MAP4K4, NOS1AP, PEAK1, NSL1, HSD17B12, ACIN1, GNA12, PRPSAP1, MAN1A1, TICRR, RAD51B, MASTL,
MIR29B2CHG, BRD7, PPP1CB, PIN4, FRY, RNF13, ZNF280D, CHCHD6, MYO5C, CDH2, GMDS, MACF1, SARDH, RAP1A, ATP5F1C, CHLSN, PSMA3, PAPSS1, RBM33, EPS15L1, NUF2, EXOC5, PRH1, IPO11, PHLPP1,
P4HA1, HYCC2, ZNF609, ZNF133, MIA3, KDM4C, VAPB, SIK2, SIAH1, FANCL, PTEN, ZC3H15, MSI2, SEPTIN7, CLYBL, TTC21B, RB1CC1, PLPP3, ATG4C, CNOT1, PRPF39, ANO6, RABEP1, SCMH1, MARK2,
RRAS2, OXSR1, BLTP1, MYH10, RALGPS2, MED6, TJP2, TBCK, COMMD6, SMYD5, CCDC14, DHRS2, FOXN3, NIPBL, TMEM45B, SPC25, ARSG, CEP44, LPGAT1, ACAD11, ADAM9, LINC01344, PTPRG, F5, PTP4A1,
STK38L, COP1, UBE2F-SCLY, HERC4, SNHG14, FBRSL1, PPIG, ENTPD6, RAB3GAP1, IGHMBP2, PKD2, STAM, WNK1, ZNF518A, RAPGEF6, URB1, MTREX, UBXN2B, LRP6, FREM1, MANBA, ZNF875, LSM14A, ANXA5, BLZF1,
KSR1, PRDX6, ZNF516, DLGAP4-AS1, DMTF1, FARSB, PTAR1, NKD1, SLC71A3P, PALS2, KLHDC10, CCDC18-AS1, MYEF2, URI1, SPIN1, SPATS2L, TNFRSF21, SNX13, RARS2, SAR1A, CMC1, SLC39A11, MSH2, EPAS1, HSD17B7P2,
PFKFB1, TMBIM4, SLC1A2, NSD2, ADD1, COA1, TNPO3, FARS2, USP22, ZNF267, N4BP2L2, SOS2, TNKS, IL1R1, ATAD2B, NOL8, PYGB, MICU3, SPDYA, WTAP, ERN1, SMARCC1, EPS15, HNRNPR, ZNF559-ZNF177,
MIR34AHG, PGK1, RB1, AMBP, RALGAPB, TAF4, FLNB, P2RY8, NPAS2, PSMA3-AS1, GLRX3, GAB2, ARFGEF1, JAG1, TPP2, SYNJ2, STT3B, DTL, SNX10, EXOC2, ZNF813, SSH2, UMAD1, TARBP1, SGPL1,
ADAM10, TEX261, ARHGEF18, SBF2, SDCBP2-AS1, NCOA3, USP24, TMEM170B, GALNT11, PEDS1-UBE2V1, TTC3, VPS13C, RBM28, ZNF800, UBR5, USP9X, CCSER2, EOLA2-DT, MBNL2, SLC35F5, USP53, ZNF12, PARD3, MAPK6, DLG1,
CPSF2, SDHAF3, PI4KA, TCAF1, PTPRA, TRPC4AP, CD99, ACSL3, ETNK1, STXBP6, CFI, SLX9, WARS1, GAS2, HELZ, AADAT, TAMM41, BUD23, ESYT2, GLCE, SHPRH, CLMN, SMAD2, VRK1, CRYZ,
PDAP1, KDM2B, SETD4, GARS1, FBXL17, DTD1, AGO3, SP100, NCK1, KIF5B, TULP4, SEPTIN2, SLC25A13, SCAF11, HIPK2, FNIP1, TBCA, TNFRSF10D, RREB1, JDP2, LMAN2L, FER, EPB41L2, KTN1-AS1, DARS1,
NELFA, PIBF1, BPHL, TCTN3, USP31, TNFAIP8, POU5F2, ZNF559, RFX7, DGKD, COQ8A, CDC40, SPATA18, CRCP, ATP6V0C, ADK, LINC02428, PPARG, NCBP3, NAA35, YTHDF3, PPP2R5C, ZMYM2, GCFC2, ELF2,
DIP2B, TBC1D5, MAP2K1, SQLE, ERCC6L2, EEF1D, NCOA6, EEF1E1-BLOC1S5, LINC02542, CCNYL1, ZC3H14, LNP1, PLAG1, USP7, SETD2, RCOR1, TRIM33, CYP51A1, NEDD4, DOCK4, CYB5B, RTN4, SPTBN1, CARMIL1, ZFR,
ACSL4, AHCYL2, ANKRD17, AFDN, MGAT1, ARHGAP35, LTN1, SLX4IP, ACTR3, SCAPER, SKP1, SNX14, AMBRA1, EXOC4, MICA, CAST, FOXK2, SCARB1, JPX, CLASP1, SSBP3, EFTUD2, AOPEP, SIL1, ARL15,
MEF2A, SHQ1, AGTPBP1, HSD17B4, FTCD, BBS9, CHST13, EPS8, GPR35, PAWR, MGAT4A, TBC1D22A, AMFR, TASP1, KLHL8, STAU2, SUPT6H, CDK5RAP1, ZMAT3, TAX1BP1, RAB22A, PPP2R5A, NUP54, VWA8, MAP2K4,
ZC2HC1A, PEX26, HSD17B2, RELN, PCGF3, DYRK1A, CHSY1, SGCE, GRK3, RAD23B, KIFC3, ARFIP1, PHGDH, MAGI2, ANAPC10, SCLT1, ARPC4-TTLL3, PUM2, LINC00355, LINC01948, PCM1, FAM135A, PLXDC2, GATAD2A, TMEM245,
METTL15, ARIH1, RSF1, ARMC9, RUNX1, RBM6, KMT2C, ZNF182, TM2D3, CERS6, LRRTM4, PTBP3, PPP3R1, FRRS1, MTX2, PARGP1, KCTD7, BAIAP2L1, ZFHX2-AS1, UBAC2, MAGI3, PDHX, CMTM7, L3MBTL4, EEFSEC,
NR2F1-AS1, EVA1A, TATDN2, WDR70, INVS, KDM6A, USP3, UBA6, ASAP2, ZNF512, ZNF248, HIRA, LMAN1, ZNF710, SMARCA1, TSPEAR-AS1, NF1, SP140L, SUGCT, SLC39A14, KIF1B, UTRN, POLH, PDS5B, TOX3,
HERPUD2, HDAC4, TTC7A, CEP70, AK4, TOP2B, RERE, PSMA5, ZNF10, MRPS6, EVL, CHM, SLC25A36, SETD5, EPN1, KLF7, CHN2, RAB43, KRABD5, ZNF630, RMND1, ZNF623, HIVEP2, NFE2L2, STIM1,
N4BP2L2-IT2, FKBP9, MYO5B, DPY30, COX16, HACE1, RRAGB, AGPAT3, FNDC3A, RBM26, DCUN1D4, DDX18, PMS2P3, SLC19A1, BTBD3, PPP6R1, ZNF44, SEMA4F, CFAP97, ZNF644, FAM53C, MYBL2, NUP153, PUM1, QRICH1,
LINC01572, HUWE1, CEP83, FNIP2, RELCH, CSNK1G1, RMP64, ZNF124, CABIN1, STX16-NPEPL1, PANK3, DNAH14, STX16, TET2, SLTM, SLC25A37, FBXW7, TFPI, TMEM131, D2HGDH, PIGN, BCL2L11, FBXW8, SPOPL-DT, TRIM15,
TRNT1, DISC1FP1, NBAS, BMS1, ARL8B, CENPE, ZZZ3, SUPT3H, KAT6A, ARHGEF28, GARRE1, PRDX6-AS1, ZBTB20, RAB28, DEK, ANKRD11, OBI1, DYNLRB2-AS1, MIB1, COX11, ARPIN-AP3S2, TNRC18, ATG16L1, GPR107, TBL1X,
MTAP, ARID1A, DDX42, SLC2A3P1, LPP, ATE1, CNOT4, ABCD1, B4GALT1, TJP1, EED, WDR37, SCP2, SUSD1, PHLDB2, WDR27, SDK1, EHBP1, WDSUB1, PFKFB4, KIF13B, C1RL, ZFHX3-AS1, STAU1, PIK3CA,
SP1, FBXO34, FRS2, MAP3K7, TPTEP2-CSNK1E, FOXJ3, ECHDC1, FAM120C, WDR20, BCL6, KLF12, RCL1, FAM168A, NCOA1, CNOT3, TDP2, APRG1, KDM7A, TFDP2, RANBP9, NAPB, KMT2A, PPA2, ZBTB44, CBLB,
ATP2B1, TAB2, GNL2, LEMD2, AEBP2, FBXO22, TRAK1, CD2AP, PAN3, DCUN1D5, DIAPH1, NHSL1, CCDC91, AGPS, IGF2BP2, MTR, ZNF444, NIF3L1, ADIPOR2, THOC1, LARGE1, PDIA5, CHD1, PDPK1, CHD7,
CTDSPL, HDLBP, USO1, PLEKHB2, UQCC1, DNAJB4, PPFIBP2, ZNF780A, USP40, RPS4Y1, MXD1, FAM169A, ATR, MAP4K3, ZNF148, ZNF577, N4BP2, EPB41L5, SLC25A44, RASAL2, KIF21A, IQCB1, FSIP2-AS1, NFX1, PARP4,
BACH1, ANAPC4, TNS3, DENND5B, FRAS1, EEIG1, NARS2, TRAPPC9, TMEM14B, ARHGAP32, LARP4B, XYLB, ALDH1L1, UTP4, IMMP2L, MTMR12, ATP6V0A1, ZNF638, MTSS1, FAM193A, HOOK1, DUXAP9, CLHC1, AP2A2, PHC2,
SUGT1P3, MKLN1, ITFG1, PPARGC1A, ATXN1, SESTD1, ABCD3, MERTK, LINC00662, SUPT20H, GLMN, L3MBTL1, LNPK, VEZT, NR6A1, PRPF4, RFLNA, TSPAN9, NUDCD3, ADGRG6, ABCA1, FAM184A, CACNB4, SLC39A10, SAYSD1,
MCCC2, CEP192, GPR52, CRADD, WDR33, RBAK-RBAKDN, MED27, PDK1, SH3D19, NR2C2, NAP1L1, ECT2, ARMH4, AUH, ESF1, MAU2, COPB2, UBE2E1, TOP1, TFCP2, PSMB1, COPA, PLOD2, EIF4B, XRRA1,
LINC02008, PIGG, XRN1, SCN9A, CEP164, SORCS2, CCDC144NL-AS1, PRKCZ, GRAMD2B, CDS2, FAM107B, RNF19A, TBCD, PRNP, CCDC12, RRP15, FOXO3, ALCAM, PRELID2, SLC39A9, INTU, CHCHD3, LCOR, CUL1, COBLL1,
GMCL1, RSBN1, CARS2, TUBGCP3, TBCEL-TECTA, GRB10, TGFBR3, DAD1, LINC01128, MMS22L, PTPN18, NRIP1, UBE3A, KATNBL1, ADCY9, PCBP1-AS1, MNAT1, CNKSR3, MYO1B, ATP11C, MAP3K4, HMGA2, SLC44A5, VPS8, ATF7,
STRADB, FUCA2, SSBP1, DSE, MAN2A1, KANSL1L-AS1, RBAK, DST, QTGAL, SGO1, USP37, NCOR1, UBR3, TMED3, ASPH, CCDC15, TAF3, MIR4713HG, CSNK1D, UBE4B, TPD52, PXN, MBTPS1, SYNJ2BP-COX16, FOXP1,
TTL, PPP2R5E, TOP6BL, LARS2, EIF3H, KLC1, FEM1C, CLASP2, FHIT, WWC2, CENPA, LRRC1, ACTN1, ZNF251, RHOBTB1, PRKN, ZC3H13, ABCC2, MRPS27, SEC31A, ABCG8, ZMYND8, IQGAP2, AP3S2, ADNP2,
NT5DC1, KLHL23, PPP4R4, ROCK2, ALDH5A1, ELMOD2, SGMS1, DAB2IP, GALNT1, SORBS2, TMCC1, PPHLN1, EPHX2, MGST2, CDK5RAP2, A2M, ERICH1, DLEU1, CHDH, DENND5A, LINC-PINT, LINC03009, DSC2, MTRF1, AGAP1,
RHOBTB3, ASPM, APTX, TBC1D8, JARID2, SDC2, MEMO1, GK, PDZK1, MED13L, TAS2R14, ABCA11P, GNPAT, UBE2Q2P2, ZFX, PHYKPL, CCDC90B, RYK, REPS1, LCLAT1, NEMP1, PLEKHA5, DDAH1, TRIM71, KCTD3,
LRIF1, BTAF1, MTG1, HCG18, PPP2R1B, MALRD1, C10orf143, RNF121, METAP1, LURAP1L, GLB1, ASMER1, CUL3, OXR1, TRIO, C5, XRCC5, DENND4A, SLC23A2, MLH3, SLC7A2, PSMB7, ZNF326, DIS3L2, ZDHHC21,
NDUFA10, EML4, NINL, PAPOLA, PECR, NPLOC4, CYP4F3, SIPA1L1, PYM1, DHRSX, PPP4R3A, ARHGAP17, SLC25A33, ACVR2A, ATP1A1, TGOLN2, PSMA6, HGSNAT, DIP2C, LRIG2, PCMTD1, ATRX, KPNA5, PHF3, OGDH,
EIF3D, SMAD5, RNF38, LDLRAD4, UBP1, RABGEF1, RIC1, POFUT3, TCP1, DAPK1, VTI1A, SLC22A3, SPART, ALMS1, MTF2, PSD3, GIPC2, CLCC1, DNAAF9, GPC6, MINK1, UBA3, ACVR2B, STK3, FBXL4,
TMEM140, PCID2, MAPK8, UBFD1, RNF11, MTA3, RALGAPA2, VPS53, PIK3C3, ZHX2, SCAMP1, COL18A1, USP15, CHD4, DLX6-AS1, PTPRN2, ENTPD5, SREBF2, TATDN1, PIAS1, ZNF529, ZMYND11, MBD2, ASAP1, MAP4K3-DT,
CCDC93, LENG8, NUMB, DENND1A, ZRANB3, GOLGA4, ASB3, MAP3K9, ARHGAP29, ROBO1, RNF114, VAV2, FPGT, SCAF8, RNASEH2B, TRA2B, SRP54-AS1, ERMP1, CCT7, ZMYM4, PPP4R1, UXS1, NUTM2B-AS1, CRKL, PTPN4,
XPO6, VPS37A, MIR1207, UBR4, KYNU, SH3BGRL2, CDK8, CPLANE1, TTLL5, KANK1, TCEA1, LTV1, CCAR1, ZSWIM5, NFAT5, ANKRD36C, PABIR1, CHD2, SFT2D2, NDUFAF2, AP3B1, MLEC, HDAC5, ZNF507, TAS2R3
